NDE1 (Homo sapiens): relations recorded in curated interaction databases

NDE1 interacts with AHCY (IntAct) [PMID 28877994]; AMZ2 (IntAct/BioGRID) [PMID 26496610]; ANK2 (IntAct) [PMID 26496610]; AP4E1 (BioGRID) [PMID 33961781]; APIP (IntAct/BioGRID) [PMID 26496610]; AR (BioGRID) [PMID 24722188]; ARC (IntAct/BioGRID) [PMID 28514442, 33961781]; ARNT2 (IntAct/BioGRID) [PMID 24722188]; ARPC1B (BioGRID) [PMID 36380368]; ATG16L1 (BioGRID) [PMID 37689310]; BORCS6 (IntAct/BioGRID) [PMID 26186194, 28514442, 33961781, 34079125]; BRK1 (BioGRID) [PMID 33961781]; CCDC183 (IntAct/BioGRID) [PMID 26186194, 28514442, 33961781]; CCDC22 (BioGRID) [PMID 33961781]; CCSER1 (IntAct/BioGRID) [PMID 28514442, 33961781]; CDK1 (IntAct/HPRD) [PMID 12556484, 16682949]; CENPF (IntAct) [PMID 17600710]; CEP128 (IntAct/BioGRID) [PMID 26638075]; CEP135 (IntAct/BioGRID) [PMID 26638075]; CEP250 (BioGRID) [PMID 23443559]; CFTR (IntAct) [PMID 36012204]; CGNL1 (IntAct/BioGRID) [PMID 28514442, 33961781]; CHIA (BioGRID) [PMID 26186194]; CLPTM1L (IntAct/BioGRID) [PMID 26496610]; CSNK2A2 (IntAct/BioGRID) [PMID 26496610].
NDE1 interacts with CTTN (IntAct/BioGRID) [PMID 28877994, 35271311]; DCAF13 (IntAct/BioGRID) [PMID 26496610]; DISC1 (BIND/IntAct/BioGRID) [PMID 14623284, 24722188, 29961565, 31413325, 33961781]; DYNLL1 (BioGRID) [PMID 33961781, 35271311]; DYNLL2 (BioGRID) [PMID 33961781, 35271311]; DYRK2 (IntAct/BioGRID) [PMID 32707033]; EGLN3 (IntAct/BioGRID) [PMID 26972000]; EIF3F (BioGRID) [PMID 26186194]; ESR1 (IntAct/BioGRID) [PMID 31527615]; ESR2 (BioGRID) [PMID 29509190]; FAM124A (BioGRID) [PMID 33961781]; FAM167A (IntAct/BioGRID) [PMID 28514442, 33961781]; FAM9B (BioGRID) [PMID 24722188]; FBLIM1 (BioGRID) [PMID 33961781]; FBXO7 (BioGRID) [PMID 27503909]; GATA4 (BioGRID) [PMID 35182466]; GGA1 (BioGRID) [PMID 33961781]; GOLGA2 (BioGRID) [PMID 24722188]; GRAMD1B (BioGRID) [PMID 33961781]; GRB14 (BIND) [PMID 14623284]; HOXA2 (IntAct/BioGRID) [PMID 24722188]; HSCB (IntAct/BioGRID) [PMID 28380382]; INSYN1 (BioGRID) [PMID 33961781]; JUNB (IntAct/BioGRID) [PMID 28514442, 33961781]; KIFBP (BioGRID) [PMID 33961781].
NDE1 interacts with KRT40 (BioGRID) [PMID 33961781]; KXD1 (BioGRID) [PMID 33961781]; LCOR (IntAct/BioGRID) [PMID 26496610]; LZTS2 (BioGRID) [PMID 24722188]; MAPK1 (HPRD) [PMID 12556484]; MAPRE1 (BioGRID) [PMID 29162697, 35271311]; MCC (BioGRID) [PMID 33961781]; MED4 (IntAct/BioGRID) [PMID 24722188]; MKRN3 (BioGRID) [PMID 24722188]; MOV10 (BioGRID) [PMID 22658674]; NAPA (IntAct) [PMID 28877994]; NAPG (IntAct) [PMID 28877994]; NDC80 (IntAct/BioGRID) [PMID 24722188]; NDEL1 (IntAct/BioGRID) [PMID 22843697, 24722188, 28514442, 33961781]; NIN (BioGRID) [PMID 28718761]; NINL (BioGRID) [PMID 28718761]; NPTX2 (BioGRID) [PMID 33961781]; NUP54 (IntAct/BioGRID) [PMID 28514442, 33961781]; NXF1 (BioGRID) [PMID 22658674]; OFD1 (IntAct/BioGRID) [PMID 26638075]; OR52B2 (BioGRID) [PMID 33961781]; PAFAH1B1 (IntAct/BioGRID/HPRD) [PMID 10931877, 11163258, 12885786, 27173435, 34079125, 37689310]; PAFAH1B2 (IntAct) [PMID 20360068, 26496610]; PHGDH (IntAct) [PMID 28877994]; PICK1 (BioGRID) [PMID 33961781].
NDE1 interacts with PLEKHA7 (IntAct) [PMID 28877994]; PRPF19 (BioGRID) [PMID 35271311]; PTX3 (BioGRID) [PMID 33961781]; RAB9A (BioGRID) [PMID 34079125]; REL (IntAct/BioGRID) [PMID 24722188]; RPN1 (IntAct) [PMID 28877994]; RPRD1B (IntAct) [PMID 28877994]; RPSA (IntAct) [PMID 28877994]; RRBP1 (IntAct) [PMID 28877994]; RSPRY1 (IntAct) [PMID 28877994]; S100A2 (BioGRID) [PMID 33961781]; SAFB (IntAct) [PMID 28877994]; SDC4 (IntAct) [PMID 28877994]; SEC13 (IntAct) [PMID 28877994]; SEC23A (IntAct) [PMID 28877994]; SEC23B (IntAct) [PMID 28877994]; SEC24C (IntAct) [PMID 28877994]; SEH1L (IntAct) [PMID 28877994]; SEMA7A (IntAct) [PMID 28877994]; SEPHS1 (IntAct) [PMID 28877994]; SEPTIN2 (IntAct) [PMID 28877994]; SEPTIN7 (IntAct) [PMID 28877994]; SERPINH1 (IntAct) [PMID 28877994]; SET (IntAct) [PMID 28877994]; SETD1A (IntAct) [PMID 28877994].
NDE1 interacts with SF1 (IntAct) [PMID 28877994]; SFPQ (IntAct) [PMID 28877994]; SGF29 (IntAct) [PMID 28877994]; SGTA (IntAct) [PMID 28877994]; SH3GL1 (IntAct) [PMID 28877994]; SH3KBP1 (IntAct) [PMID 28877994]; SHKBP1 (IntAct) [PMID 28877994]; SIPA1L3 (IntAct) [PMID 28877994]; SLBP (IntAct) [PMID 28877994]; SMN1 (IntAct) [PMID 28877994]; SMN2 (IntAct) [PMID 28877994]; SMTN (IntAct) [PMID 28877994]; SNAP29 (IntAct/BioGRID) [PMID 26186194, 28514442, 33961781]; SNRNP70 (IntAct) [PMID 28877994]; SNW1 (IntAct) [PMID 28877994]; SNX9 (IntAct) [PMID 28877994]; SORBS1 (IntAct) [PMID 28877994]; SORBS2 (IntAct) [PMID 28877994]; SPINT1 (IntAct) [PMID 28877994]; SPTAN1 (IntAct) [PMID 28877994]; SPTBN1 (IntAct) [PMID 28877994]; SQSTM1 (IntAct) [PMID 28877994]; SRC (IntAct) [PMID 28877994]; SRRM2 (IntAct) [PMID 28877994]; SRRT (IntAct) [PMID 28877994].
NDE1 interacts with SSR1 (IntAct) [PMID 28877994]; STOML2 (IntAct) [PMID 28877994]; STON2 (IntAct) [PMID 28877994]; STX11 (IntAct/BioGRID) [PMID 28514442, 33961781]; SYCE1 (BioGRID) [PMID 33961781]; TCL1B (IntAct/BioGRID) [PMID 26186194, 28514442, 33961781]; TCP10L (IntAct/BioGRID) [PMID 28514442]; TCP10L3 (BioGRID) [PMID 33961781]; TEKT4 (IntAct/BioGRID) [PMID 26186194, 28514442, 33961781]; TFIP11 (IntAct/BioGRID) [PMID 24722188]; TNIK (IntAct/BioGRID) [PMID 32707033]; TPM3 (BioGRID) [PMID 33961781]; TRIM27 (IntAct/BioGRID) [PMID 24722188, 26186194, 28514442, 33961781]; TRIM67 (BioGRID) [PMID 36215168]; TSNARE1 (IntAct/BioGRID) [PMID 26186194, 28514442, 33961781]; TSPOAP1 (BioGRID) [PMID 24722188]; TTC1 (IntAct/BioGRID) [PMID 24722188]; TUBG1 (BioGRID/HPRD) [PMID 11163258]; UBQLN1 (IntAct/BioGRID) [PMID 24722188]; USHBP1 (IntAct/BioGRID) [PMID 24722188]; UTRN (BioGRID) [PMID 22028625]; VIRMA (BioGRID) [PMID 29507755]; WAC (BioGRID) [PMID 24722188]; WHAMMP3 (BioGRID) [PMID 33961781]; XPO1 (BioGRID) [PMID 26673895].
NDE1 interacts with YWHAB (BioGRID) [PMID 35271311]; YWHAE (IntAct/BioGRID) [PMID 25332407, 35271311]; YWHAG (BioGRID/HPRD) [PMID 15324660, 35271311]; YWHAH (BioGRID) [PMID 35271311]; YWHAQ (BioGRID) [PMID 15161933]; YWHAZ (IntAct/BioGRID) [PMID 15161933, 35271311]; ZBTB2 (BioGRID) [PMID 33961781]; ZNF365 (IntAct/HPRD) [PMID 16682949]; ZNF398 (BioGRID) [PMID 24722188]; ZRANB1 (BioGRID) [PMID 35944360].